Organism: Homo sapiens
Source: Enrichr library PFOCR Pathways 2023
Set type: genes read from a pathway figure of a published paper
Resource: https://pfocr.wikipathways.org/

Genes (17):
AKR1C18 AKR1C3 CYB5A CYP11A1 CYP11B1 CYP11B2 CYP17A1 CYP21A1 CYP21A2 HSD11B2 HSD3B1 HSD3B2 STAR SULT2A1 SULT2A4 SULT2A5 SULT2A6

Set: PMC6707065 F1
Study: PMC6707065
